GO term: delayed rectifier potassium channel activity
Species: Mus musculus
Database: Gene Ontology annotations
Description: Enables the transmembrane transfer of a potassium ion by a delayed rectifying voltage-gated channel. A delayed rectifying current-voltage relation is one where channel activation kinetics are time-dependent, and inactivation is slow.
Identifier: GO:0005251
Parent terms: is a voltage-gated potassium channel activity
Aspect: molecular function
Evidence codes: IBA biological aspect of ancestor; IDA direct assay; IEA electronic annotation; IMP mutant phenotype; ISO sequence orthology; ISS sequence or structural similarity

Genes annotated directly (19):
- Kcna1 (potassium voltage-gated channel, shaker-related subfamily, member 1): enables, IDA PMID:15361858; IBA; ISO; IEA
- Kcna2 (potassium voltage-gated channel, shaker-related subfamily, member 2): enables, ISS; IBA; ISO; IEA
- Kcna3 (potassium voltage-gated channel, shaker-related subfamily, member 3): enables, IBA; ISO
- Kcna5 (potassium voltage-gated channel, shaker-related subfamily, member 5): enables, ISS; IBA; ISO; IEA
- Kcna6 (potassium voltage-gated channel, shaker-related, subfamily, member 6): enables, ISS; IBA; ISO; IEA
- Kcnb1 (potassium voltage gated channel, Shab-related subfamily, member 1): enables, IMP PMID:17767909; IDA PMID:2002364; IDA PMID:22056818; IMP PMID:24494598; 3 more
- Kcnb2 (potassium voltage gated channel, Shab-related subfamily, member 2): enables, ISS; ISO; IEA
- Kcnc1 (potassium voltage gated channel, Shaw-related subfamily, member 1): enables, ISS; IBA; ISO; IEA; 2 more
- Kcnc2 (potassium voltage gated channel, Shaw-related subfamily, member 2): enables, ISS; IBA; ISO
- Kcne1 (potassium voltage-gated channel, Isk-related subfamily, member 1): contributes to, ISO | enables, ISS; ISO
- Kcne2 (potassium voltage-gated channel, Isk-related subfamily, gene 2): contributes to, IBA; ISO
- Kcne3 (potassium voltage-gated channel, Isk-related subfamily, gene 3): contributes to, IBA
- Kcne4 (potassium voltage-gated channel, Isk-related subfamily, gene 4): contributes to, IBA
- Kcne5 (potassium voltage-gated channel subfamily E regulatory subunit 5): contributes to, IBA
- Kcnh1 (potassium voltage-gated channel, subfamily H (eag-related), member 1): enables, IDA PMID:19671703; ISS; IBA; ISO; 1 more
- Kcnh2 (potassium voltage-gated channel, subfamily H (eag-related), member 2): enables, ISO
- Kcnh5 (potassium voltage-gated channel, subfamily H (eag-related), member 5): enables, ISS; ISO; IEA
- Kcnh8 (potassium voltage-gated channel, subfamily H (eag-related), member 8): enables, ISS; ISO; IEA
- Kcnq1 (potassium voltage-gated channel, subfamily Q, member 1): contributes to, IEA; ISO | enables, ISS; ISO

Genes annotated directly: enables, IBA (5):
- Kcna10 (potassium voltage-gated channel, shaker-related subfamily, member 10)
- Kcna4 (potassium voltage-gated channel, shaker-related subfamily, member 4)
- Kcna7 (potassium voltage-gated channel, shaker-related subfamily, member 7)
- Kcnc3 (potassium voltage gated channel, Shaw-related subfamily, member 3)
- Kcnc4 (potassium voltage gated channel, Shaw-related subfamily, member 4)
